# normal growth during cellular response to osmotic stress

Organism: Schizosaccharomyces pombe
Source: PomBase single-locus phenotype annotations

A cell population growth phenotype in which vegetative cells grow normally (i.e. indistinguishably from wild type) during a cellular response to osmotic stress.

Genes whose perturbation gives this phenotype (3):
- eaf1 (RNA polymerase II transcription elongation factor Eaf1): eaf1delta (deletion, cell growth assay) PMID:29032152
- hmt2 (sulfide-quinone oxidoreductase): hmt2-E396K (amino_acid_mutation, Not assayed or wild type, cell growth assay) PMID:10224084
- SPOM_SPAC977.17 (MIP superfamily protein): aqp1delta (deletion, cell growth assay) PMID:15031652

Further genes annotated to more specific terms (37):
- atf21 (Atf-CREB family transcription factor Atf21)
- cmk2 (MAPK-activated protein kinase Cmk2)
- cpc2 (40S ribosomal protein RACK1)
- cta3 (P-type calcium transport ATPase Cta3)
- ecl1 (extender of chronological lifespan protein Ecl1)
- gad8 (serine/threonine protein kinase (AGC family) Gad8)
- gcn5 (SAGA complex histone acetyltransferase catalytic subunit Gcn5)
- hsf1 (DNA-binding transcription factor Hsf1)
- ish1 (nuclear envelope Ish domain protein Ish1)
- lsk1 (P-TEFb-associated cyclin-dependent protein kinase Lsk1)
- mid2 (septin ring organizing protein)
- msy1 (MS ion channel protein 1)
- msy2 (MS ion channel protein 2)
- myp2 (Myo3-like myosin II heavy chain myp2)
- ncs1 (calcium-binding protein)
- nhe1 (plasma membrane/prospore membrane sodium ion/proton antiporter Nhe1/Sod2)
- oxs1 (oxidative stress transcription coactivator/ribosome recycling protein Oxs1)
- par1 (serine/threonine protein phosphatase PP2A regulatory subunit B-56 Par1)
- par2 (serine/threonine protein phosphatase PP2A regulatory subunit B-56 Par2)
- pck2 (protein kinase C Pck2)
- pka1 (cAMP-dependent protein kinase catalytic subunit Pka1)
- pmk1 (MAP kinase Pmk1)
- pmp3 (plasma membrane proteolipid Pmp3)
- rpb1 (DNA-directed RNA polymerase II subunit Rpb1)
- sin1 (MAP kinase-interacting protein Sin1)
- SPOM_SPAC9.02C (polyamine N-acetyltransferase)
- SPOM_SPBC409.08 (spermine family transporter)
- srk1 (MAPK-activated protein kinase Srk1)
- stp1 (protein tyrosine phosphatase Stp1)
- sty1 (mitogen-activated protein kinase Sty1)
- tfx1 (translin family protein)
- tol1 (3'(2'),5'-bisphosphate nucleotidase/inositol-1,4-bisphosphate 1-phosphatase)
- tor1 (TORC2 serine/threonine protein kinase Tor1)
- tps1 (alpha,alpha-trehalose-phosphate synthase (UDP-forming))
- tsn1 (translin)
- tup11 (transcriptional corepressor Tup11)
- tup12 (transcriptional corepressor Tup12)

Identifier: FYPO:0001021
Synonyms: normal cell population growth during cellular response to osmotic stress; normal vegetative cell population growth during cellular response to osmotic stress
Parent terms: is a normal vegetative cell population growth
Child terms with annotated genes: normal growth during cellular response to high osmolarity (7); normal growth during cellular response to salt stress (32)
